branched-chain alpha-keto acid decarboxylation to branched-chain acyl-CoA
Canis lupus familiaris, Gene Ontology annotations

The chemical reactions and pathways resulting in the formation of a branched-chain acyl-CoA by the oxidative decarboxylation of a branched-chain alpha-keto acid derived from L-leucine, L-isoleucine or L-valine. This pathway comprises a series of three reactions carried out by a multisubunit complex called the 'branched-chain alpha-keto acid dehydrogenase complex', even though branched-chain alpha-keto acid dehydrogenase activity describes only one of those reactions. The combination of the three reactions can be summarized as: 3-methyl-2-oxobutanoate + coenzyme A + NAD+ -> branched-chain acyl-CoA + CO2 + NADH. Specific substrates include 3-methyl-2-oxobutanoate (a transamination product of L-valine), (S)-3-methyl-2-oxopentanoate (a transamination product of L-isoleucine) and 4-methyl-2-oxopentanoate (a transamination product of L-leucine), which generate the products 2-methylpropanoyl-CoA, 2-methylbutanoyl-CoA and 3-methylbutanoyl-CoA, respectively.

Identifier: GO:0120552
Synonyms: branched-chain 2-oxo acid dehydrogenase system; branched-chain alpha-keto acid dehydrogenase system
Parent terms: is a carboxylic acid metabolic process; is a fatty-acyl-CoA metabolic process; part of branched-chain amino acid catabolic process
Aspect: biological process
Evidence codes: IEA electronic annotation

Genes annotated directly (3):
- DBT (dihydrolipoamide branched chain transacylase E2): involved in, IEA
- BCKDHA (branched chain keto acid dehydrogenase E1 subunit alpha): involved in, IEA
- DLD (dihydrolipoamide dehydrogenase): involved in, IEA
